Organism: Homo sapiens
Source: miEAA, GO Annotations indirect mature

microRNAs (188):
hsa-let-7b-5p hsa-let-7c-5p hsa-let-7d-5p hsa-miR-10a-5p hsa-miR-1226-3p hsa-miR-1234-3p hsa-miR-1237-3p hsa-miR-1245a hsa-miR-1248 hsa-miR-1272 hsa-miR-1273h-5p hsa-miR-1279 hsa-miR-1303 hsa-miR-143-5p hsa-miR-1827 hsa-miR-1911-3p hsa-miR-193b-5p hsa-miR-197-3p hsa-miR-200b-3p hsa-miR-200c-3p hsa-miR-203b-3p hsa-miR-204-5p hsa-miR-205-3p hsa-miR-211-5p hsa-miR-2114-3p
hsa-miR-2117 hsa-miR-216b-3p hsa-miR-223-3p hsa-miR-224-5p hsa-miR-26b-3p hsa-miR-26b-5p hsa-miR-30b-3p hsa-miR-30c-1-3p hsa-miR-30c-2-3p hsa-miR-3120-5p hsa-miR-3124-3p hsa-miR-3140-5p hsa-miR-3161 hsa-miR-3163 hsa-miR-3173-3p hsa-miR-3182 hsa-miR-3187-3p hsa-miR-329-3p hsa-miR-335-5p hsa-miR-34b-3p hsa-miR-3613-3p hsa-miR-3614-5p hsa-miR-3615 hsa-miR-362-3p hsa-miR-3650
hsa-miR-3663-5p hsa-miR-3664-3p hsa-miR-3679-3p hsa-miR-3682-3p hsa-miR-3689a-3p hsa-miR-3689b-3p hsa-miR-3689c hsa-miR-3690 hsa-miR-371a-5p hsa-miR-371b-5p hsa-miR-372-5p hsa-miR-373-5p hsa-miR-375-3p hsa-miR-378a-3p hsa-miR-378a-5p hsa-miR-378b hsa-miR-378c hsa-miR-378d hsa-miR-378e hsa-miR-378f hsa-miR-378h hsa-miR-378i hsa-miR-3929 hsa-miR-3938 hsa-miR-3941
hsa-miR-422a hsa-miR-4252 hsa-miR-4254 hsa-miR-4258 hsa-miR-4273 hsa-miR-4279 hsa-miR-429 hsa-miR-4433a-3p hsa-miR-4435 hsa-miR-4438 hsa-miR-4452 hsa-miR-4478 hsa-miR-449b-3p hsa-miR-4635 hsa-miR-4649-3p hsa-miR-4652-3p hsa-miR-466 hsa-miR-4665-3p hsa-miR-4668-5p hsa-miR-4672 hsa-miR-4680-3p hsa-miR-4695-5p hsa-miR-4697-3p hsa-miR-4701-5p hsa-miR-4722-5p
hsa-miR-4743-3p hsa-miR-4755-3p hsa-miR-4755-5p hsa-miR-4768-3p hsa-miR-4768-5p hsa-miR-4786-3p hsa-miR-483-5p hsa-miR-485-5p hsa-miR-5006-3p hsa-miR-500b-3p hsa-miR-510-5p hsa-miR-512-5p hsa-miR-5193 hsa-miR-520d-5p hsa-miR-524-5p hsa-miR-526b-5p hsa-miR-548c-3p hsa-miR-548s hsa-miR-5585-3p hsa-miR-5586-3p hsa-miR-5690 hsa-miR-578 hsa-miR-580-5p hsa-miR-588 hsa-miR-599
hsa-miR-603 hsa-miR-6131 hsa-miR-616-5p hsa-miR-623 hsa-miR-627-3p hsa-miR-640 hsa-miR-6499-3p hsa-miR-6500-3p hsa-miR-6504-3p hsa-miR-6513-3p hsa-miR-6514-3p hsa-miR-652-3p hsa-miR-660-3p hsa-miR-665 hsa-miR-6729-3p hsa-miR-6740-3p hsa-miR-6740-5p hsa-miR-6749-3p hsa-miR-6758-3p hsa-miR-6766-3p hsa-miR-6779-5p hsa-miR-6780a-5p hsa-miR-6788-5p hsa-miR-6790-3p hsa-miR-6807-5p
hsa-miR-6808-5p hsa-miR-6809-3p hsa-miR-6817-3p hsa-miR-6821-3p hsa-miR-6832-3p hsa-miR-6832-5p hsa-miR-6833-3p hsa-miR-6843-3p hsa-miR-6845-3p hsa-miR-6848-3p hsa-miR-6849-3p hsa-miR-6868-3p hsa-miR-6873-3p hsa-miR-6884-5p hsa-miR-6888-3p hsa-miR-6891-5p hsa-miR-6893-5p hsa-miR-6894-3p hsa-miR-6895-3p hsa-miR-7-5p hsa-miR-7107-5p hsa-miR-7108-3p hsa-miR-7109-3p hsa-miR-7110-3p hsa-miR-7151-3p
hsa-miR-7156-5p hsa-miR-7158-3p hsa-miR-7160-5p hsa-miR-765 hsa-miR-766-5p hsa-miR-8079 hsa-miR-8080 hsa-miR-8485 hsa-miR-887-5p hsa-miR-92b-5p hsa-miR-935 hsa-miR-940 hsa-miR-95-5p

microRNA set: postsynaptic neurotransmitter receptor diffusion trapping (GO:0098970)
